# equilibrioception

Organism: Mus musculus
Source: Gene Ontology annotations
Aspect: biological process
Evidence codes: IBA biological aspect of ancestor; IEA electronic annotation; IMP mutant phenotype; ISO sequence orthology

The series of events required for an organism to receive an orientational stimulus, convert it to a molecular signal, and recognize and characterize the signal. Equilibrioception refers to a combination of processes by which an organism can perceive its orientation with respect to gravity. In animals, stimuli come from labyrinth system of the inner ears, monitoring the direction of motion; visual stimuli, with information on orientation and motion; pressure receptors, which tell the organism which body surfaces are in contact with the ground; and proprioceptive cues, which report which parts of the body are in motion.

Genes annotated directly (7):
- Ankfn1 (ankyrin-repeat and fibronectin type III domain containing 1): acts upstream of or within, IMP PMID:26131556
- Cdh23 (cadherin related 23 (otocadherin)): involved in, ISO
- Clrn1 (clarin 1): involved in, IBA; IEA; ISO
- Myo7a (myosin VIIA): involved in, IEA; ISO
- Pcdh15 (protocadherin 15): involved in, IEA; ISO
- Ush1c (USH1 protein network component harmonin): involved in, ISO
- Ush1g (USH1 protein network component sans): involved in, IEA; ISO

Further genes annotated to more specific terms (2):
- Pou4f1 (POU domain, class 4, transcription factor 1)
- Sox2 (SRY (sex determining region Y)-box 2)

Identifier: GO:0050957
Synonyms: sensory perception of orientation with respect to gravity
Parent terms: is a sensory perception; part of neuromuscular process controlling balance
Child terms with annotated genes: detection of mechanical stimulus involved in equilibrioception (2); proprioception involved in equilibrioception (1)
